# ZNF418 (zinc finger protein 418)

Organism: Homo sapiens
Source: ChEA3 tissue library, upper GI
Content: genes co-expressed with the factor in samples of this tissue

Co-expressed genes (300):
ZNF662, PLK4, AC007229.3, SNRPCP11, SNRPCP10, CTD-2108O9.4, KB-1907C4.2, AC009237.11, NPM1P24, H2AZP4, SLC10A1, GOLGA2P9, PPIAP23, ZNF735, TUBB3P1, MORC1, BCLAF1P2, MIR1915HG, CTD-2651C21.3, AF186192.5, RP1-140J1.4, C6orf163, RP1-308E4.1, RPS12P24, GAGE12E,
CTD-2248H3.1, TYRP1, AKAP11, HMGN2P4, RP5-1106E3.1, RP1-121G13.3, NTM, THPO, PTPRN2, IGSF22, SETP6, RPL5P35, PNLIPRP2, RP11-309L24.6, RPL23AP38, RPL23AP75, OTUD4P1, RP11-267J23.4, FOXO1, POLR3GL, KCNF1, PTMAP3, RP11-9D8.1, GRP, ZNF12,
MTND2P29, TCEA1P4, RPL12P20, RPS12P21, TMSB10P1, FAM111A, SLC25A11, SRRM4, SELENOI, LIN54, RP11-651P23.2, DRD2, HMGN2, ARF6, FRMD5, PADI4, GUCY1B2, NHLRC1, ASS1P2, RP11-157K17.5, KIF5C, CMC4, USP16, RP11-172F4.2, TNFRSF19,
PLPPR5, LINGO3, PDE4A, POM121L9P, THOC2, RP11-401N16.2, REV3L, BAD, UNC45B, CIP2A, RASSF8, LYSMD1, AL138479.3, CBLN3, CTD-2179L22.1, MID1, FAM133CP, RP11-574F21.3, NIM1K, IL12RB2, NKAIN2, STXBP1, LINC00265-2P, TRAPPC3, TBC1D23,
FOXB2, CDYL, RDM1, YME1L1, MYL12AP1, MTND2P26, PPIAP28, CCNH, RPL13AP2, ZKSCAN2, PRSS48, TSEN15, GCLC, C8orf44, TMEM214, SLC7A14, PPIA, FOXN4, GPR135, TRIM37, CTC-550B14.1, CHIC2, SLC39A11, CATSPERD, RPL5P26,
RP11-465N4.2, SPIN4, PIANP, MTND4P16, TMEM187, APBB2, RP11-481H12.1, COA4, ZNF443, TMSB15A, PARP1P1, ABCA11P, RPS4XP17, RPL31P11, RP11-2H8.4, DHRS1, CPNE8, SSH3, CLVS2, EPHB2, RPL23AP82, MEIOB, RABGEF1, AC019050.1, LAGE3P1,
CHST8, SRM, ZNF112, CRIPTO3, IQCE, SRR, MFSD8, SLAMF6, VIRMA, CEP19, PPIAP15, SMIM10, CTD-2207O23.10, HDX, DEPDC7, TMEM86A, SPATA24, ZNF826P, FBXL8, MEAF6, INO80C, PALM2AKAP2, AC073657.1, RARA, FTH1P12,
TIMM8A, SERTAD4, OTOA, RPL7P32, MTCO3P12, DEPDC1B, APC, RP11-452D2.2, AS3MT, ZNF35, CENPP, FANCD2, TAFA5, DACH1, ANKRD12, RP11-211G3.2, MAGOHB, PIMREG, MAD2L1, ANKRD46, MRPL17, FABP5P3, ANAPC11, ING4, PRRX1,
CCDC149, RPL23AP7, RWDD3, TMEM11, TTLL4, GNAO1, GRSF1, RBM22P4, RUMY3, TMEM25, SNRPG, CCNA2, SPATA31A7, GS1-124K5.12, ASNSD1, ARHGAP19-SLIT1, CSRNP3, ALDH8A1, GRIA4, DCLK2, TLCD3A, RP3-509L4.3, SKA3, SUPT3H, PRKAB2,
SF3B5, AC004980.9, SGO2, COL6A6, P2RY11, BCRP2, LZTS2, MTRNR2L7, SYT17, VTA1, PNOC, ETV5, RP11-673C5.1, C11orf68, PPIAL4D, TSSK3, GLIPR1, ID4, SKA2, SSPOP, NNAT, TSLIG3A, JAKMIP3, SPOUT1, ANKRD24,
SMKR1, TMEM39A, RP11-12K11.1, RP11-651K21.1, AGTR2, CCDC159, PPIP5K2, PHB1P20, AC098592.7, EBF3, RP11-692C23.1, KB-1562D12.2, ACTR1A, IGIP, IMPACT, MED28P8, CAMK2A, KIF14, RP11-555K12.1, BORCS6, BNIPL, RRP1, DNAJC19P7, YWHAQP7, ZNF436,
OR56A5, BEX5, MGAT4D, NUCLEOLINP1, TCP11L1, ZNF704, MXD3, MAP3K13, RP11-353H3.1, NCAPGP2, CABLES1, H2BC16P, IPO8, STAC2, CKS1B, CHD5, EPB41L5, FANCM, CHRNA3, PEX5L, RP11-331G2.6, AC006386.1, AC012005.1, NVL, PCDHGA9
